Phenotype: abnormal neutrophil physiology
Species: Mus musculus
Database: Mouse Genome Informatics, Mammalian Phenotype annotations of single-gene genotypes
Description: abnormal function of the immature or mature forms of a granular leukocyte that in its mature form has a nucleus with three to five lobes connected by slender threads of chromatin, and cytoplasm containing fine inconspicuous granules and stainable by neutral dyes
Identifier: MP:0002463
Synonyms: abnormal neutrocyte physiology; abnormal neutrophil leucocyte physiology; abnormal neutrophil leukocyte physiology; abnormal neutrophilic leucocyte physiology; abnormal neutrophilic leukocyte physiology; neutrophil dysfunction
Parent terms: is a abnormal innate immunity; is a abnormal granulocyte physiology
Child terms with annotated genes: impaired neutrophil phagocytosis (14); impaired neutrophil recruitment (48); impaired neutrophil chemotaxis (41)

Genes whose perturbation gives this phenotype (108):
- Elane (elastase, neutrophil expressed): Elane<tm1Sds>/Elane<tm1Sds> PMID:9585238
- Clcn3 (chloride channel, voltage-sensitive 3): Clcn3<tm1Lamb>/Clcn3<tm1Lamb> PMID:16522634
- Pld2 (phospholipase D2): Pld2<tm1.1Mjow>/Pld2<tm1.1Mjow> PMID:21610093
- Rasgrp2 (RAS, guanyl releasing protein 2): Rasgrp2<tm1Amg>/Rasgrp2<tm1Amg> PMID:17492052
- Clec7a (C-type lectin domain family 7, member a): Clec7a<tm1Gdb>/Clec7a<tm1Gdb> PMID:17159984
- Cd44 (CD44 antigen): Cd44<tm1Hbg>/Cd44<tm1Hbg> PMID:15585887
- Ffar2 (free fatty acid receptor 2): Ffar2<tm1Dgen>/Ffar2<tm1Dgen> PMID:19865172
- Ltb4r1 (leukotriene B4 receptor 1): Ltb4r1<tm1Adl>/Ltb4r1<tm1Adl> PMID:10934232
- Rasgrp4 (RAS guanyl releasing protein 4): Rasgrp4<tm1a(KOMP)Lste>/Rasgrp4<tm1a(KOMP)Lste> PMID:22728827; Rasgrp4<tm1d(KOMP)Lste>/Rasgrp4<tm1d(KOMP)Lste> PMID:22728827
- Fpr2 (formyl peptide receptor 2): Fpr2<tm1Rjf>/Fpr2<tm1Rjf> PMID:20107188
- Btk (Bruton agammaglobulinemia tyrosine kinase): Btk<xid>/Btk<xid> PMID:15117762
- Tax1bp1 (Tax1 (human T cell leukemia virus type I) binding protein 1): Tax1bp1<tm1Ktj>/Tax1bp1<tm1Ktj> PMID:18239685
- Lbp (lipopolysaccharide binding protein): Lbp<tm1Buru>/Lbp<tm1Buru> PMID:16493079
- Srr (serine racemase): Srr<Rgsc34>/Srr<+>
- Git2 (GIT ArfGAP 2): Git2<tm1Hsb>/Git2<tm1Hsb> PMID:16715100
- Pram1 (PML-RAR alpha-regulated adaptor molecule 1): Pram1<tm1Gak>/Pram1<tm1Gak> PMID:15572693
- Ncf1 (neutrophil cytosolic factor 1): Ncf1<tm1Hbd>/Ncf1<tm1Hbd> PMID:10714686
- Rab27a (RAB27A, member RAS oncogene family): Rab27a<cct>/Rab27a<cct> PMID:17090228
- Entpd1 (ectonucleoside triphosphate diphosphohydrolase 1): Entpd1<tm1Rdr>/Entpd1<tm1Rdr> PMID:17038639
- Syk (spleen tyrosine kinase): Syk<tm1Tyb>/Syk<tm1Tyb> PMID:19797524; Syk<tm2.1(ZAP70)Fkfr>/Syk<tm2.1(ZAP70)Fkfr> PMID:22728826
- Mmp25 (matrix metallopeptidase 25): Mmp25<Gt(IST14198E10)Tigm>/Mmp25<Gt(IST14198E10)Tigm> PMID:27259858
- Arhgap25 (Rho GTPase activating protein 25): Arhgap25<tm1a(KOMP)Wtsi>/Arhgap25<tm1a(KOMP)Wtsi> PMID:27566826
- Serpinb1a (serine (or cysteine) peptidase inhibitor, clade B, member 1a): Serpinb1a<tm1.1Cben>/Serpinb1a<tm1.1Cben> PMID:17664292
- Morrbid (myeloid RNA regulator of BCL2L11 induced cell death): Morrbid<em1Flv>/Morrbid<em1Flv> PMID:27525555
- Gnai2 (G protein subunit alpha i2): Gnai2<tm1Lbi>/Gnai2<tm1Lbi> PMID:17242370
- B4galt1 (UDP-Gal:betaGlcNAc beta 1,4- galactosyltransferase, polypeptide 1): B4galt1<tm1Yiw>/B4galt1<tm1Yiw> PMID:12714507
- Cd82 (CD82 antigen): Cd82<tm1Kjbr>/Cd82<tm1Kjbr> PMID:35754722
- Pilra (paired immunoglobin-like type 2 receptor alpha): Pilra<tm1Osb>/Pilra<tm1Osb> PMID:23142774
- Nos1 (nitric oxide synthase 1, neuronal): Nos1<tm1Plh>/Nos1<tm1Plh> PMID:10362674
- Cybb (cytochrome b-245, beta polypeptide): Cybb<tm1Din>/Y PMID:7719350
- Cxcl5 (C-X-C motif chemokine ligand 5): Cxcl5<tm1Gscw>/Cxcl5<tm1Gscw> PMID:20643340
- Cebpe (CCAAT/enhancer binding protein epsilon): Cebpe<tm1Kgx>/Cebpe<tm1Kgx> PMID:9371821
- Plac8 (placenta-specific 8): Plac8<tm1Bhk>/Plac8<tm1Bhk> PMID:17404296
- Nlrx1 (NLR family member X1): Nlrx1<tm1Jpyt>/Nlrx1<tm1Jpyt> PMID:21703540
- Prkcd (protein kinase C, delta): Prkcd<tm1Msg>/Prkcd<tm1Msg> PMID:15232611; Prkcd<tm1.1Chou>/Prkcd<tm1.1Chou> PMID:25505183
- Cyba (cytochrome b-245, alpha polypeptide): Cyba<nmf333>/Cyba<nmf333> PMID:18292807
- Cxcr2 (C-X-C motif chemokine receptor 2): Cxcr2<tm1Mwm>/Cxcr2<tm1Mwm> PMID:11801688; Cxcr2<tm1Mwm>/Cxcr2<tm1Mwm> PMID:16094689
- Csf3 (colony stimulating factor 3 (granulocyte)): Csf3<tm1Ard>/Csf3<tm1Ard> PMID:7521686
- Arhgef1 (Rho guanine nucleotide exchange factor 1): Arhgef1<tm1Djle>/Arhgef1<tm1Djle> PMID:16263795
- Itgal (integrin alpha L): Itgal<tm1Bll>/Itgal<tm1Bll> PMID:19008446
- Cd177 (CD177 antigen): Cd177<tm1(KOMP)Vlcg>/Cd177<tm1(KOMP)Vlcg> PMID:25359465
- Sstr4 (somatostatin receptor 4): Sstr4<tm1Szo>/Sstr4<tm1Szo> PMID:19622729
- Rac2 (Rac family small GTPase 2): Rac2<tm1Mddw>/Rac2<tm1Mddw> PMID:10072071; Rac2<tm1Mddw>/Rac2<tm1Mddw> PMID:18068132; Rac2<tm1Mddw>/Rac2<tm1Mddw> PMID:12759446
- Csf3r (colony stimulating factor 3 receptor): Csf3r<tm2Link>/Csf3r<tm2Link> PMID:12387736
- Nos3 (nitric oxide synthase 3, endothelial cell): Nos3<tm1Plh>/Nos3<tm1Plh> PMID:10362674
- Myd88 (myeloid differentiation primary response gene 88): Myd88<tm1Aki>/Myd88<tm1Aki> PMID:17158234
- Bcl2a1a (B cell leukemia/lymphoma 2 related protein A1a): Bcl2a1a<tm1Sen>/Bcl2a1a<tm1Sen> PMID:9841913; Bcl2a1a<tm1Prys>/Bcl2a1a<tm1Prys> PMID:11823517
- Rgsc844: Rgsc844/Rgsc844<+>
- Stk24 (serine/threonine kinase 24): Stk24<Gt(AM0826)Wtsi>/Stk24<Gt(AM0826)Wtsi> PMID:24176643
- Sftpd (surfactant associated protein D): Sftpd<tm1Jhf>/Sftpd<tm1Jhf> PMID:11698462
- Pik3r6 (phosphoinositide-3-kinase regulatory subunit 6): Pik3r6<tm1.1Lste>/Pik3r6<tm1.1Lste> PMID:25605974
- Gja1 (gap junction protein, alpha 1): Gja1<tm1.1Kwi>/Gja1<+> PMID:17038639
- Lcp1 (lymphocyte cytosolic protein 1): Lcp1<tm1Erjb>/Lcp1<tm1Erjb> PMID:12871642
- Fam3d (FAM3 metabolism regulating signaling molecule D): Fam3d<em1Wko>/Fam3d<em1Wko> PMID:29853563
- G6pc3 (glucose 6 phosphatase, catalytic, 3): G6pc3<tm1Jyc>/G6pc3<tm1Jyc> PMID:17318259
- Inpp5d (inositol polyphosphate-5-phosphatase D): Inpp5d<m1Btlr>/Inpp5d<m1Btlr>
- Pik3cg (phosphatidylinositol-4,5-bisphosphate 3-kinase catalytic subunit gamma): Pik3cg<tm1Pngr>/Pik3cg<tm1Pngr> PMID:10669416; Pik3cg<tm1Wym>/Pik3cg<tm1Wym> PMID:10669418; Pik3cg<tm1Wym>/Pik3cg<tm1Wym> PMID:17041586; 1 more
- Clec4n (C-type lectin domain family 4, member n): Clec4n<tm1.2Mgne>/Clec4n<tm1.2Mgne> PMID:24343653
- Slamf6 (SLAM family member 6): Slamf6<tm1Dhow>/Slamf6<tm1Dhow> PMID:15879084
- Mpp1 (membrane protein, palmitoylated): Mpp1<tm1Ahc>/Mpp1<tm1Ahc> PMID:19897731
- Slc37a4 (solute carrier family 37 (glucose-6-phosphate transporter), member 4): Slc37a4<tm1Jyc>/Slc37a4<tm1Jyc> PMID:12925567
- Fcgr3 (Fc receptor, IgG, low affinity III): Fcgr3<tm1Jsv>/Fcgr3<tm1Jsv> PMID:11420040
- Cd14 (CD14 antigen): Cd14<tm1Smg>/Cd14<tm1Smg> PMID:11145687
- Plaur (plasminogen activator, urokinase receptor): Plaur<tm1Mlg>/Plaur<tm1Mlg> PMID:11907112
- Cd47 (CD47 antigen (Rh-related antigen, integrin-associated signal transducer)): Cd47<tm1Fpl>/Cd47<tm1Fpl> PMID:8864123
- Itgam (integrin alpha M): Itgam<tm1Bll>/Itgam<tm1Bll> PMID:9077544; Itgam<tm1Myd>/Itgam<tm1Myd> PMID:16872848
- Hvcn1 (hydrogen voltage-gated channel 1): Hvcn1<Gt(RRN293)Byg>/Hvcn1<Gt(RRN293)Byg> PMID:19285483
- Hspb1 (heat shock protein family B (small) member 1): Hspb1<tm1.1Jdn>/Hspb1<tm1.1Jdn> PMID:24143227
- Prtn3 (proteinase 3): Prtn3<tm1.1Hrlu>/Prtn3<tm1.1Hrlu> PMID:25180606
- Bcr (BCR activator of RhoGEF and GTPase): Bcr<tm1Hkp>/Bcr<tm1Hkp> PMID:7889565
- Ncf4 (neutrophil cytosolic factor 4): Ncf4<tm1Pth>/Ncf4<tm2Pth> PMID:16990793; Ncf4<tm2Pth>/Ncf4<tm2Pth> PMID:16880254
- Nfe2l2 (nuclear factor, erythroid derived 2, like 2): Nfe2l2<tm1Ywk>/Nfe2l2<tm1Ywk> PMID:27070823
- Selenok (selenoprotein K): Selenok<tm1.2Itl>/Selenok<tm1.2Itl> PMID:21220695
- Alox5 (arachidonate 5-lipoxygenase): Alox5<tm1Bhk>/Alox5<tm1Bhk> PMID:7809134
- Ccr1 (C-C motif chemokine receptor 1): Ccr1<tm1Gao>/Ccr1<tm1Gao> PMID:9166425
- Clec12a (C-type lectin domain family 12, member a): Clec12a<tm1Jrld>/Clec12a<tm1Jrld> PMID:24631154
- Rap1a (Rap1a member of RAS oncogene family): Rap1a<tm1Laaq>/Rap1a<tm1Laaq> PMID:18056377
- Tnf (tumor necrosis factor): Tnf<tm1Ljo>/Tnf<tm1Ljo> PMID:12496444
- Arhgap15 (Rho GTPase activating protein 15): Arhgap15<tm1Ehi>/Arhgap15<tm1Ehi> PMID:21551229
- Il6 (interleukin 6): Il6<tm1Mur>/Il6<tm1Mur> PMID:7768607; Il6<tm1Poli>/Il6<tm1Poli> PMID:8666893
- Pla2g10 (phospholipase A2, group X): Pla2g10<tm1Kiku>/Pla2g10<tm1Kiku> PMID:18506007
- Itgb2 (integrin beta 2): Itgb2<tm2Bay>/Itgb2<tm2Bay> PMID:9653089
- Padi4 (peptidyl arginine deiminase, type IV): Padi4<tm1.1Ywan>/Padi4<tm1.1Ywan> PMID:20733033; Padi4<tm1.1Kmow>/Padi4<tm1.1Kmow> PMID:21779371
- Il1r1 (interleukin 1 receptor, type I): Il1r1<tm1Imx>/Il1r1<tm1Imx> PMID:16886064; Il1r1<tm1Imx>/Il1r1<tm1Imx> PMID:9555664
- Edil3 (EGF-like repeats and discoidin I-like domains 3): Edil3<tm1Tq>/Edil3<tm1Tq> PMID:19008446
- Asxl1 (ASXL transcriptional regulator 1): Asxl1<tm1.1Mjxu>/Asxl1<+> PMID:24255920
- Rgsc1354: Rgsc1354/Rgsc1354<+>
- Stx11 (syntaxin 11): Stx11<tm1Bupa>/Stx11<tm1Bupa> PMID:23042080
- Ccl2 (C-C motif chemokine ligand 2): Ccl2<tm1Rol>/Ccl2<tm1Rol> PMID:19641140; Ccl2<tm1.1Tyos>/Ccl2<tm1.1Tyos> PMID:19641140
- S100a9 (S100 calcium binding protein A9 (calgranulin B)): S100a9<tm1Hogg>/S100a9<tm1Hogg> PMID:12640137
- Fastk (Fas-activated serine/threonine kinase): Fastk<tm1.1Andp>/Fastk<tm1.1Andp> PMID:20363972
- Siglece (sialic acid binding Ig-like lectin E): Siglece<tm1Arte>/Siglece<tm1Arte> PMID:23315163; Siglece<tm1Croc>/Siglece<tm1Croc> PMID:23315163
- C5ar1 (complement component 5a receptor 1): C5ar1<tm1Song>/C5ar1<tm1Song> PMID:22430734
- Mpo (myeloperoxidase): Mpo<tm1Mae>/Mpo<tm1Mae> PMID:10085024; Mpo<tm1Lus>/Mpo<tm1Lus> PMID:11181641; Mpo<tm1Lus>/Mpo<tm1Lus> PMID:15790660
- Plau (plasminogen activator, urokinase): Plau<tm1Mlg>/Plau<tm1Mlg> PMID:11907112
- Mir223 (microRNA 223): Mir223<tm1Fcam>/Mir223<tm1Fcam> PMID:18278031
- Fgg (fibrinogen gamma chain): Fgg<tm2Jld>/Fgg<tm2Jld> PMID:15173886
- Cav1 (caveolin 1, caveolae protein): Cav1<tm1Mls>/Cav1<tm1Mls> PMID:16982927
- Hck (Hck proto-oncogene, Src family tyrosine kinase): Hck<tm1Hev>/Hck<tm1Hev> PMID:16872848
- Jdp2 (Jun dimerization protein 2): Jdp2<tm1Aki>/Jdp2<tm1Aki> PMID:23200825
- P2rx4 (purinergic receptor P2X, ligand-gated ion channel 4): P2rx4<tm1Ando>/P2rx4<tm1Ando> PMID:34548395
- Rgsc1045: Rgsc1045/Rgsc1045<+>
- Pglyrp1 (peptidoglycan recognition protein 1): Pglyrp1<tm1Rdz>/Pglyrp1<tm1Rdz> PMID:12649138; Pglyrp1<tm1.1Lky>/Pglyrp1<tm1.1Lky>
- Kmt2e (lysine (K)-specific methyltransferase 2E): Kmt2e<tm1Apa>/Kmt2e<tm1Apa> PMID:18854576
- Mmp9 (matrix metallopeptidase 9): Mmp9<tm1Tvu>/Mmp9<tm1Tvu> PMID:16344067
- Cttn (cortactin): Cttn<tm1.2Dvst>/Cttn<tm1.2Dvst> PMID:21788407
- St6gal1 (beta galactoside alpha 2,6 sialyltransferase 1): St6gal1<tm1Jlau>/St6gal1<tm1Jlau> PMID:12672700; St6gal1<tm1Jlau>/St6gal1<tm1Jlau> PMID:16849643
- Sell (selectin, lymphocyte): Sell<tm2.1Tft>/Sell<tm2.1Tft> PMID:14614858; Sell<tm2Tft>/Sell<tm2.1Tft> PMID:14614858; Sell<tm1.1Rpmc>/Sell<tm1.1Rpmc> PMID:28497779

Further genes annotated to more specific terms (53):
- 1700016L21Rik (RIKEN cDNA 1700016L21 gene)
- Adora3 (adenosine A3 receptor)
- Alox5ap (arachidonate 5-lipoxygenase activating protein)
- C3ar1 (complement component 3a receptor 1)
- Capg (capping actin protein, gelsolin like)
- Cd69 (CD69 antigen)
- Cdh5 (cadherin 5)
- Chi3l1 (chitinase 3 like 1)
- Cmklr1 (chemerin chemokine-like receptor 1)
- Ctsc (cathepsin C)
- Dock2 (dedicator of cyto-kinesis 2)
- Flot1 (flotillin 1)
- Fpr1 (formyl peptide receptor 1)
- Fut7 (fucosyltransferase 7)
- Gbp5 (guanylate binding protein 5)
- Gsn (gelsolin)
- Icam1 (intercellular adhesion molecule 1)
- Il13 (interleukin 13)
- Il17ra (interleukin 17 receptor A)
- Il18 (interleukin 18)
- Il36g (interleukin 36G)
- Kit (Kit proto-oncogene receptor tyrosine kinase)
- Lgals3 (lectin, galactose binding, soluble 3)
- Lsp1 (lymphocyte specific 1)
- Ly96 (lymphocyte antigen 96)
- Mcoln2 (mucolipin 2)
- Mdk (midkine)
- Mmp28 (matrix metallopeptidase 28 (epilysin))
- Myo1f (myosin IF)
- Nckap1l (NCK associated protein 1 like)
- Nlrp12 (NLR family, pyrin domain containing 12)
- Nod2 (nucleotide-binding oligomerization domain containing 2)
- Npr1 (natriuretic peptide receptor 1)
- Pde4b (phosphodiesterase 4B, cAMP specific)
- Pde4d (phosphodiesterase 4D, cAMP specific)
- Pik3r5 (phosphoinositide-3-kinase regulatory subunit 5)
- Prex1 (phosphatidylinositol-3,4,5-trisphosphate-dependent Rac exchange factor 1)
- Ptn (pleiotrophin)
- Relb (Relb proto-oncogene, NFKB subunit)
- Rock1 (Rho-associated coiled-coil containing protein kinase 1)
- Sele (selectin, endothelial cell)
- Selp (selectin, platelet)
- Selplg (selectin, platelet (p-selectin) ligand)
- Smad3 (SMAD family member 3)
- St3gal6 (ST3 beta-galactoside alpha-2,3-sialyltransferase 6)
- Stat6 (signal transducer and activator of transcription 6)
- Ticam1 (TIR domain containing adaptor molecule 1)
- Tlr4 (toll-like receptor 4)
- Tmem268 (transmembrane protein 268)
- Tpsb2 (tryptase beta 2)
- Traf3ip2 (TRAF3 interacting protein 2)
- Trpm2 (transient receptor potential cation channel, subfamily M, member 2)
- Wdr1 (WD repeat domain 1)
